Congenital hydrocele
Homo sapiens, Human Phenotype Ontology gene annotations

Congenital hydrocele occurs when processus vaginalis is patent and communicates with the peritoneal cavity. This communication allows the movement of peritoneal fluid but is too small to allow the intra-abdominal contents to herniate through.

Identifier: HP:4000037
Parent terms: is a Hydrocele testis

Genes with this phenotype in their diseases (1):
- LYN (LYN proto-oncogene, Src family tyrosine kinase): autoinflammatory disease, systemic, with vasculitis (OMIM:620376, 1/1)
